microRNA set: GO0042416 dopamine biosynthetic process
Species: Homo sapiens
Database: miEAA, miRWalk GO mature

microRNAs (12):
hsa-miR-153-3p hsa-miR-26b-5p hsa-miR-141-3p hsa-miR-215-5p hsa-miR-335-5p hsa-miR-21-5p hsa-miR-192-5p hsa-miR-124-3p hsa-miR-18a-5p hsa-miR-1-3p hsa-miR-7-5p hsa-miR-375-3p
